# negative regulation of neuromuscular junction development (GO:1904397)

Organism: Drosophila melanogaster
Source: FlyEnrichr library GO Biological Process 2018
Set type: genes annotated to a Gene Ontology biological process

Genes (44):
Abl, Acsl, Akt, Cip4, Dad, dbo, ena, ewg, Fak, Fmr1, Fsn, Galphao, gig, hiw, Itgbn, LanA, Liprin-gamma, Mob2, Mob4, mr, Nf1, nanos, nwk, Octbeta1R, Patr-1,
plum, Rab11, Rae1, raptor, scb, sgg, SkpA, spartin, spas, spict, Src42A, Src64B, stj, Strip, Syp, TBPH, Ube3a, unc-104, WASp
